Disease: Birt-Hogg-Dube syndrome
Species: Drosophila melanogaster
Database: Alliance of Genome Resources disease annotations
Description: A skin disease that is characterized by hair follicle hamartomas, kidney tumors, and spontaneous pneumothorax, has material basis in heterozygous mutation in the gene encoding folliculin (FLCN) on chromosome 17p11.
Identifier: DOID:0050676
Synonyms: BHD; Birt-Hogg-Dubé syndrome; fibrofolliculomas with trichodiscomas and acrochordons; Hornstein-Birt-Hogg-Dubé syndrome; Hornstein-Knickenberg syndrome; renal cystadenocarcinoma and nodular dermatofibrosis
Parent terms: is a autosomal dominant disease; is a skin disease; is a Hereditary Neoplastic Syndromes
Evidence codes: IEA electronic annotation

Associated genes (2):
- BHD (Birt-Hogg-Dube): implicated, CEA (TI{TI}BHD<null>) PMID:23799055 | implicated via orthology, IEA based on FLCN (Hsa), Flcn (Mmu), flcn (Dre), flcn-1 (Cel)
- wdn (wings down): implicated via orthology, IEA based on PRDM10 (Hsa)
